Set: cystic fibrosis; liver diseases
Species: Homo sapiens
Database: Harmonizome dataset GAD Gene-Disease Associations
Description: disease cluster belonging to disease group other (Genetic Association Database)
Set type: disease
Association: gene-disease associations curated from genetic association studies
Measurement: genetic association by data aggregation from genome-wide association and other genetic association studies

Genes (7):
ABCB4, CFTR, HFE, MBL2, SERPINA1, SLC40A1, TFR2
